Organism: Homo sapiens
Source: Harmonizome dataset DisGeNET Gene-Disease Associations
Set type: disease
Association: gene-disease associations curated from genetic association studies
Measurement: genetic association by data aggregation from genome-wide association and other genetic association studies

Genes (12):
- SPRED1 (sprouty related EVH1 domain containing 1)
- PAX3 (paired box 3)
- HOXA1 (homeobox A1)
- ACTG1 (actin gamma 1)
- CRBN (cereblon)
- L2HGDH (L-2-hydroxyglutarate dehydrogenase)
- TP73 (tumor protein p73)
- PAX6 (paired box 6)
- FGD1 (FYVE, RhoGEF and PH domain containing 1)
- ACTB (actin beta)
- ALX3 (ALX homeobox 3)
- HOXB1 (homeobox B1)

Set: Cranioschisis
incomplete closure of the skull, usually congenital (Mammalian Phenotype Ontology, MP_0000919)
Link: https://www.disgenet.org/browser/0/1/0/C0265541
